renal phosphate wasting
Homo sapiens, Harmonizome dataset HPO Gene-Disease Associations

High urine phosphate in the presence of hypophosphatemia. (Human Phenotype Ontology, HP_0000117)

Link: http://compbio.charite.de/hpoweb/showterm?id=HP:0000117
Set type: phenotype
Association: gene-phenotype associations by mapping disease genes to disease phenotypes
Measurement: association by data aggregation

Genes (7):
- CLCN5 (Cl-/H+ antiporter 5)
- FGF23 (fibroblast growth factor 23)
- INPPL1 (inositol polyphosphate phosphatase like 1)
- NHERF1 (NHERF family PDZ scaffold protein 1)
- PHEX (phosphate regulating endopeptidase X-linked)
- SLC34A1 (solute carrier family 34 member 1)
- SLC34A3 (solute carrier family 34 member 3)
